Organism: Homo sapiens
Source: Rat Genome Database Pathway Ontology annotations
Evidence codes: ISO sequence orthology

Genes annotated directly (2):
- HMGCS1 (3-hydroxy-3-methylglutaryl-CoA synthase 1): ISO PMID:9893938
- HMGCS2 (3-hydroxy-3-methylglutaryl-CoA synthase 2): ISO PMID:9893938

Pathway: ketone bodies biosynthetic pathway
Those metabolic reactions involved in the synthesis of acetoacetate and beta-hydroxybutyrate, also known as ketone bodies, although only acetoacetate is a ketone. Generally, the acetyl-CoA derived from fatty acid oxidation enters the citrate cycle. In the liver, a substantial fraction of acetyl-CoA is converted to ketone bodies which are then released into the bloodstream to supply peripheral tissues.
Identifier: PW:0000776
Parent terms: is a ketone bodies metabolic pathway
